Disease: gestational diabetes
Species: Caenorhabditis elegans
Database: Alliance of Genome Resources disease annotations
Description: A diabetes mellitus that manifests during pregnancy.
Identifier: DOID:11714
Synonyms: GDM; gestational diabetes mellitus; maternal gestational diabetes mellitus; Pregnancy-Induced Diabetes
Parent terms: is a Pregnancy Complications; is a diabetes mellitus
Child terms with annotated genes: Fetal Macrosomia (1)
Evidence codes: IEA electronic annotation

Associated genes (73):
- C53D5.5 (Gamma-glutamyltranspeptidase 1): marker via orthology, IEA based on GGT1 (Hsa)
- cyp-23A1 (CYtochrome P450 family): marker via orthology, IEA based on CYP2R1 (Hsa)
- cyp-33A1 (CYtochrome P450 family): marker via orthology, IEA based on CYP2R1 (Hsa)
- cyp-33B1 (CYtochrome P450 family): marker via orthology, IEA based on CYP2R1 (Hsa)
- cyp-33C1 (CYtochrome P450 family): marker via orthology, IEA based on CYP2R1 (Hsa)
- cyp-33C11 (CYtochrome P450 family): marker via orthology, IEA based on CYP2R1 (Hsa)
- cyp-33C12 (CYtochrome P450 family): marker via orthology, IEA based on CYP2R1 (Hsa)
- cyp-33C2 (CYtochrome P450 family): marker via orthology, IEA based on CYP2R1 (Hsa)
- cyp-33C3 (CYtochrome P450 family): marker via orthology, IEA based on CYP2R1 (Hsa)
- cyp-33C4 (CYtochrome P450 family): marker via orthology, IEA based on CYP2R1 (Hsa)
- cyp-33C5 (CYtochrome P450 family): marker via orthology, IEA based on CYP2R1 (Hsa)
- cyp-33C6 (CYtochrome P450 family): marker via orthology, IEA based on CYP2R1 (Hsa)
- cyp-33C7 (CYtochrome P450 family): marker via orthology, IEA based on CYP2R1 (Hsa)
- cyp-33C8 (CYtochrome P450 family): marker via orthology, IEA based on CYP2R1 (Hsa)
- cyp-33C9 (CYtochrome P450 family): marker via orthology, IEA based on CYP2R1 (Hsa)
- cyp-33D1 (CYtochrome P450 family): marker via orthology, IEA based on CYP2R1 (Hsa)
- cyp-33D3 (CYtochrome P450 family): marker via orthology, IEA based on CYP2R1 (Hsa)
- cyp-33E1 (CYtochrome P450 family): marker via orthology, IEA based on CYP2R1 (Hsa)
- cyp-33E2 (CYtochrome P450 family): marker via orthology, IEA based on CYP2R1 (Hsa)
- cyp-34A1 (CYtochrome P450 family): marker via orthology, IEA based on CYP2R1 (Hsa)
- cyp-34A10 (CYtochrome P450 family): marker via orthology, IEA based on CYP2R1 (Hsa)
- cyp-34A2 (CYtochrome P450 family): marker via orthology, IEA based on CYP2R1 (Hsa)
- cyp-34A5 (CYtochrome P450 family): marker via orthology, IEA based on CYP2R1 (Hsa)
- cyp-34A6 (CYtochrome P450 family): marker via orthology, IEA based on CYP2R1 (Hsa)
- cyp-34A7 (CYtochrome P450 family): marker via orthology, IEA based on CYP2R1 (Hsa)
- cyp-34A8 (CYtochrome P450 family): marker via orthology, IEA based on CYP2R1 (Hsa)
- cyp-34A9 (CYtochrome P450 family): marker via orthology, IEA based on CYP2R1 (Hsa)
- cyp-35A1 (CYtochrome P450 family): marker via orthology, IEA based on CYP2R1 (Hsa)
- cyp-35A2 (CYtochrome P450 family): marker via orthology, IEA based on CYP2R1 (Hsa)
- cyp-35A3 (CYtochrome P450 family): marker via orthology, IEA based on CYP2R1 (Hsa)
- cyp-35A4 (CYtochrome P450 family): marker via orthology, IEA based on CYP2R1 (Hsa)
- cyp-35A5 (CYtochrome P450 family): marker via orthology, IEA based on CYP2R1 (Hsa)
- cyp-35B1 (CYtochrome P450 family): marker via orthology, IEA based on CYP2R1 (Hsa)
- cyp-35B2 (CYtochrome P450 family): marker via orthology, IEA based on CYP2R1 (Hsa)
- cyp-35B3 (CYtochrome P450 family): marker via orthology, IEA based on CYP2R1 (Hsa)
- cyp-35C1 (CYtochrome P450 family): marker via orthology, IEA based on CYP2R1 (Hsa)
- cyp-35D1 (putative cytochrome P450 cyp-35D1): marker via orthology, IEA based on CYP2R1 (Hsa)
- cyp-36A1 (putative cytochrome P450 CYP36A1): marker via orthology, IEA based on CYP2R1 (Hsa)
- cyp-44A1 (putative cytochrome P450 CYP44): marker via orthology, IEA based on CYP24A1 (Hsa), CYP27B1 (Hsa)
- dach-1 (CYtochrome P450 family): marker via orthology, IEA based on CYP2R1 (Hsa)
- daf-12 (Nuclear hormone receptor HR3;Nuclear hormone receptor family member daf-12): marker via orthology, IEA based on VDR (Hsa)
- daf-2 (Insulin-like receptor subunit beta;Protein kinase domain-containing protein;receptor protein-tyrosine kinase): implicated via orthology, IEA based on INSR (Hsa) | marker via orthology, IEA based on Igf1r (Rno), Insr (Rno)
- dct-1 (NIP3 homolog): marker via orthology, IEA based on Bnip3l (Rno)
- F11E6.8 (Protein kinase domain-containing protein;Serine-threonine/tyrosine-protein kinase catalytic domain-containing protein): implicated via orthology, IEA based on Met (Mmu)
- glb-14 (Globin domain-containing protein): implicated via orthology, IEA based on HBB (Hsa)
- glb-34 (Globin domain-containing protein): implicated via orthology, IEA based on HBB (Hsa)
- gpx-3 (Glutathione peroxidase 3): implicated via orthology, IEA based on Gpx1 (Rno)
- gpx-4 (Glutathione peroxidase): implicated via orthology, IEA based on Gpx1 (Rno)
- gpx-5 (Glutathione peroxidase): implicated via orthology, IEA based on Gpx1 (Rno)
- H14N18.4 (Gamma-glutamyltranspeptidase 1): marker via orthology, IEA based on GGT1 (Hsa)
- hxk-1 (Phosphotransferase): implicated via orthology, IEA based on GCK (Hsa)
- hxk-3 (Phosphotransferase): implicated via orthology, IEA based on GCK (Hsa)
- itr-1 (Inositol 1,4,5-trisphosphate receptor itr-1): marker via orthology, IEA based on ITPR1 (Hsa), ITPR2 (Hsa), ITPR3 (Hsa)
- mca-1 (Plasma membrane calcium-transporting ATPase mca-1): marker via orthology, IEA based on ATP2B1 (Hsa), ATP2B2 (Hsa), ATP2B3 (Hsa), ATP2B4 (Hsa)
- mca-2 (Calcium-transporting ATPase): marker via orthology, IEA based on ATP2B1 (Hsa), ATP2B2 (Hsa), ATP2B3 (Hsa), ATP2B4 (Hsa)
- mca-3 (Calcium-transporting ATPase): marker via orthology, IEA based on ATP2B1 (Hsa), ATP2B2 (Hsa), ATP2B3 (Hsa), ATP2B4 (Hsa)
- nhr-35 (Nuclear hormone receptor family member nhr-35): implicated via orthology, IEA based on HNF4A (Hsa) | marker via orthology, IEA based on Hnf4a (Rno)
- nhr-48 (Nuclear hormone receptor family member nhr-48;Nuclear receptor domain-containing protein): marker via orthology, IEA based on VDR (Hsa)
- nhr-49 (NR LBD domain-containing protein;Nuclear hormone receptor family member nhr-49): implicated via orthology, IEA based on HNF4A (Hsa) | marker via orthology, IEA based on Hnf4a (Rno)
- nhr-64 (Nuclear hormone receptor family member nhr-64): marker via orthology, IEA based on Hnf4a (Rno) | implicated via orthology, IEA based on HNF4A (Hsa)
- nhr-69 (Nuclear hormone receptor family member nhr-69): marker via orthology, IEA based on Hnf4a (Rno) | implicated via orthology, IEA based on HNF4A (Hsa)
- ocr-1 (ANK_REP_REGION domain-containing protein;Ion transport domain-containing protein): marker via orthology, IEA based on TRPV5 (Hsa), TRPV6 (Hsa)
- ocr-2 (Ion transport domain-containing protein): marker via orthology, IEA based on TRPV5 (Hsa), TRPV6 (Hsa)
- ocr-3 (Ion transport domain-containing protein): marker via orthology, IEA based on TRPV5 (Hsa), TRPV6 (Hsa)
- ocr-4 (Ion transport domain-containing protein): marker via orthology, IEA based on TRPV5 (Hsa), TRPV6 (Hsa)
- osm-9 (Ion transport domain-containing protein): marker via orthology, IEA based on TRPV5 (Hsa), TRPV6 (Hsa)
- pop-1 (Protein pop-1): implicated via orthology, IEA based on TCF7L2 (Hsa)
- rsr-1 (PWI domain-containing protein): marker via orthology, IEA based on SRRM1 (Hsa)
- T03D8.6 (Gamma-glutamyltransferase;Gamma-glutamyltranspeptidase 1): marker via orthology, IEA based on GGT1 (Hsa)
- unc-25 (Glutamate decarboxylase;Glutamate decarboxylase 1): implicated via orthology, IEA based on GAD2 (Hsa)
- unc-68 (Ryanodine receptor): marker via orthology, IEA based on RYR1 (Hsa), RYR2 (Hsa), RYR3 (Hsa)
- Y7A9A.1 (Gamma-glutamyltranspeptidase 1): marker via orthology, IEA based on GGT1 (Hsa)
- Y92H12BL.1 (TRAM domain-containing protein;Threonylcarbamoyladenosine tRNA methylthiotransferase): implicated via orthology, IEA based on CDKAL1 (Hsa)

Further genes annotated to more specific terms (1):
disl-2
